microRNA set: negative regulation of low-density lipoprotein particle receptor binding (GO:1905596)
Species: Homo sapiens
Database: miEAA, GO Annotations indirect mature

microRNAs (57):
- hsa-miR-1182
- hsa-miR-1208
- hsa-miR-124-3p
- hsa-miR-1249-5p
- hsa-miR-1295b-5p
- hsa-miR-1303
- hsa-miR-1304-3p
- hsa-miR-1343-5p
- hsa-miR-1912-3p
- hsa-miR-1915-3p
- hsa-miR-192-5p
- hsa-miR-193a-5p
- hsa-miR-215-5p
- hsa-miR-3126-5p
- hsa-miR-3150a-3p
- hsa-miR-3174
- hsa-miR-3175
- hsa-miR-335-5p
- hsa-miR-3612
- hsa-miR-367-5p
- hsa-miR-3976
- hsa-miR-4423-5p
- hsa-miR-4446-3p
- hsa-miR-4656
- hsa-miR-4667-5p
- hsa-miR-4695-5p
- hsa-miR-4700-5p
- hsa-miR-4721
- hsa-miR-4802-5p
- hsa-miR-483-5p
- hsa-miR-500b-3p
- hsa-miR-5586-3p
- hsa-miR-650
- hsa-miR-6501-5p
- hsa-miR-6515-5p
- hsa-miR-6758-5p
- hsa-miR-6760-3p
- hsa-miR-6761-5p
- hsa-miR-6763-5p
- hsa-miR-6764-5p
- hsa-miR-6797-5p
- hsa-miR-6825-5p
- hsa-miR-6852-5p
- hsa-miR-6856-5p
- hsa-miR-6864-5p
- hsa-miR-6873-5p
- hsa-miR-6875-5p
- hsa-miR-6882-5p
- hsa-miR-7106-5p
- hsa-miR-7107-5p
- hsa-miR-744-3p
- hsa-miR-759
- hsa-miR-765
- hsa-miR-7845-5p
- hsa-miR-7851-3p
- hsa-miR-8089
- hsa-miR-939-5p
